# PMC10363146-41598 2023 38681 MOESM1 ESM.pdf-397-SATB1 SATB1

Organism: Homo sapiens
Source: Enrichr library Rummagene transcription factors
Set type: gene sets mined from supplementary tables of open-access papers
Resource: https://rummagene.com/

Genes (26):
GADD45B, SERPINB7, KLF7, PCDHGA3, NHLRC3, VIPAS39, CDK5R2, SERPINF1, NME1, KIAA0319L, CACNG1, GMFB, GCLC, CATSPER4, BRAF, MFN1, HDHD5, ALG6, NCBP1, CLIP4, FCF1, VAPA, RNF141, MYO19, MLLT10,
ZNF354C

Study: PMC10363146
